GO term: siRNA processing
Species: Xenopus laevis
Database: Gene Ontology annotations
Description: A process leading to the generation of a functional small interfering RNA (siRNA). Includes the cleavage of double-stranded RNA to form small interfering RNA molecules (siRNAs) of 21-23 nucleotides. May also include amplification of the siRNA by RNA-directed RNA polymerase.
Identifier: GO:0030422
Synonyms: chromatin silencing by small RNA, production of guide RNAs; chromatin silencing by small RNA, production of siRNA; production of guide RNAs involved in chromatin silencing by small RNA; production of guide RNAs involved in RNA interference; production of siRNA involved in chromatin silencing by small RNA; production of siRNA involved in post-transcriptional gene silencing by RNA
Parent terms: is a regulatory ncRNA processing
Aspect: biological process
Evidence codes: IEA electronic annotation; ISS sequence or structural similarity

Genes annotated directly (4):
- tarbp2.L (TARBP2 subunit of RISC loading complex L homeolog): acts upstream of or within, IEA
- dicer1.L (dicer 1, ribonuclease III L homeolog): acts upstream of or within, IEA
- prkra.L (protein activator of interferon induced protein kinase EIF2AK2 L homeolog): acts upstream of or within, ISS
- tarbp2.S (TARBP2 subunit of RISC loading complex S homeolog): acts upstream of or within, IEA
